negative regulation of positive chemotaxis
Mus musculus, Gene Ontology annotations

Any process that stops, prevents, or reduces the frequency, rate or extent of the directed movement of a motile cell or organism towards a higher concentration in a concentration gradient of a specific chemical.

Identifier: GO:0050928
Synonyms: down regulation of positive chemotaxis; down-regulation of positive chemotaxis; downregulation of positive chemotaxis
Parent terms: is a negative regulation of chemotaxis; is a regulation of positive chemotaxis
Regulates: negatively regulates positive chemotaxis
Aspect: biological process
Evidence codes: IEA electronic annotation; ISO sequence orthology

Genes annotated directly (2):
- Angpt2 (angiopoietin 2): involved in, IEA; ISO
- Ptgr1 (prostaglandin reductase 1): involved in, ISO
